TRIM52 (Homo sapiens): relations recorded in curated interaction databases

TRIM52 interacts with AGAP1 (BioGRID) [PMID 33961781]; AHR (BioGRID) [PMID 33961781]; ALG13 (BioGRID) [PMID 33961781]; ALMS1 (BioGRID) [PMID 33961781]; APP (BioGRID) [PMID 21832049]; APPBP2 (BioGRID) [PMID 33961781]; ARHGAP32 (BioGRID) [PMID 33961781]; ARHGEF2 (BioGRID) [PMID 33961781]; ASCC3 (BioGRID) [PMID 33961781]; ASPM (BioGRID) [PMID 33961781]; BRCA2 (BioGRID) [PMID 33961781]; BRIP1 (BioGRID) [PMID 33961781]; C17orf75 (BioGRID) [PMID 33961781]; CCAR2 (BioGRID) [PMID 33961781]; CCDC14 (BioGRID) [PMID 33961781]; CCDC88A (BioGRID) [PMID 33961781]; CCP110 (BioGRID) [PMID 33961781]; CDK5RAP2 (BioGRID) [PMID 33961781]; CENPB (BioGRID) [PMID 33961781]; CEP131 (BioGRID) [PMID 33961781]; CEP164 (BioGRID) [PMID 33961781]; CEP290 (BioGRID) [PMID 33961781]; CEP295 (BioGRID) [PMID 33961781]; CEP350 (BioGRID) [PMID 33961781]; CEP43 (BioGRID) [PMID 33961781].
TRIM52 interacts with CEP97 (BioGRID) [PMID 33961781]; CTC1 (BioGRID) [PMID 33961781]; CTR9 (BioGRID) [PMID 33961781]; CUL2 (BioGRID) [PMID 33961781]; DHX40 (BioGRID) [PMID 33961781]; DIP2A (BioGRID) [PMID 33961781]; DISC1 (BioGRID) [PMID 33961781]; DNA2 (BioGRID) [PMID 33961781]; ECD (BioGRID) [PMID 33961781]; EXPH5 (BioGRID) [PMID 33961781]; FAM83H (BioGRID) [PMID 33961781]; FAM91A1 (BioGRID) [PMID 33961781]; GTF3C1 (BioGRID) [PMID 33961781]; GTF3C3 (BioGRID) [PMID 33961781]; HOOK3 (BioGRID) [PMID 33961781]; IGFBP3 (BioGRID) [PMID 35676608]; INTS7 (BioGRID) [PMID 33961781]; INVS (BioGRID) [PMID 33961781]; IQCB1 (BioGRID) [PMID 33961781]; IQGAP2 (BioGRID) [PMID 33961781]; IQGAP3 (BioGRID) [PMID 33961781]; KIAA0586 (BioGRID) [PMID 33961781]; KLC2 (BioGRID) [PMID 33961781]; KLHDC3 (BioGRID) [PMID 33961781]; KRBA1 (BioGRID) [PMID 33961781].
TRIM52 interacts with L3MBTL2 (BioGRID) [PMID 33961781]; MAP7D2 (BioGRID) [PMID 33961781]; MAPKAP1 (BioGRID) [PMID 33961781]; MARCHF7 (BioGRID) [PMID 33961781]; MCM10 (BioGRID) [PMID 33961781]; MEIOC (BioGRID) [PMID 33961781]; MGA (BioGRID) [PMID 33961781]; MIS18BP1 (BioGRID) [PMID 33961781]; MTUS1 (BioGRID) [PMID 33961781]; MYO5A (BioGRID) [PMID 33961781]; MYO5C (BioGRID) [PMID 33961781]; MYO9A (BioGRID) [PMID 33961781]; MYO9B (BioGRID) [PMID 33961781]; NCAPG2 (BioGRID) [PMID 33961781]; NCAPH2 (BioGRID) [PMID 33961781]; NCOR1 (BioGRID) [PMID 33961781]; NEDD4 (BioGRID) [PMID 19953087]; NPHP4 (BioGRID) [PMID 33961781]; NYNRIN (BioGRID) [PMID 33961781]; OIP5 (BioGRID) [PMID 33961781]; PCGF6 (BioGRID) [PMID 33961781]; PCNT (BioGRID) [PMID 33961781]; PDRG1 (BioGRID) [PMID 33961781]; PDZRN3 (BioGRID) [PMID 33961781]; PHLDB3 (BioGRID) [PMID 33961781].
TRIM52 interacts with PLEKHA5 (BioGRID) [PMID 33961781]; PML (BioGRID) [PMID 33961781]; POLR1A (BioGRID) [PMID 33961781]; POLR1B (BioGRID) [PMID 33961781]; POLR2B (BioGRID) [PMID 33961781]; POLR2J (BioGRID) [PMID 33961781]; POLR3A (BioGRID) [PMID 33961781]; POLR3E (BioGRID) [PMID 33961781]; PPM1A (BioGRID) [PMID 29898761, 31329338]; PRR14L (BioGRID) [PMID 33961781]; RECQL4 (BioGRID) [PMID 33961781]; RICTOR (BioGRID) [PMID 33961781]; RNF114 (IntAct/BioGRID) [PMID 22493164]; RNF126 (IntAct/BioGRID) [PMID 22493164]; RPGRIP1L (BioGRID) [PMID 33961781]; RSPH1 (IntAct) [PMID 35914814]; RTEL1 (BioGRID) [PMID 33961781]; SAMD11 (BioGRID) [PMID 33961781]; SBF1 (BioGRID) [PMID 33961781]; SENP5 (BioGRID) [PMID 33961781]; SETX (BioGRID) [PMID 33961781]; SIPA1L2 (BioGRID) [PMID 33961781]; SMC2 (BioGRID) [PMID 33961781]; SMTN (BioGRID) [PMID 33961781]; SNAPC4 (BioGRID) [PMID 33961781].
TRIM52 interacts with SPICE1 (BioGRID) [PMID 33961781]; STN1 (BioGRID) [PMID 33961781]; TANC1 (BioGRID) [PMID 33961781]; TASOR (BioGRID) [PMID 33961781]; TEDC1 (BioGRID) [PMID 33961781]; TEP1 (BioGRID) [PMID 33961781]; THAP11 (BioGRID) [PMID 33961781]; TIGD5 (BioGRID) [PMID 33961781]; TOP2A (BioGRID) [PMID 33961781]; TOP2B (BioGRID) [PMID 33961781]; TPT1 (BioGRID) [PMID 28846114]; TRIM24 (BioGRID) [PMID 33961781]; TRIM33 (BioGRID) [PMID 33961781]; TRIM41 (IntAct/BioGRID) [PMID 22493164, 33961781]; TROAP (BioGRID) [PMID 33961781]; TRRAP (BioGRID) [PMID 33961781]; TSSC4 (BioGRID) [PMID 33961781]; TTLL5 (BioGRID) [PMID 33961781]; UBA1 (IntAct) [PMID 25260751]; UBE2N (IntAct) [PMID 25260751]; UBE2V1 (IntAct) [PMID 25260751]; URI1 (BioGRID) [PMID 33961781]; USP54 (BioGRID) [PMID 33961781]; UTP11 (BioGRID) [PMID 33961781]; WDR11 (BioGRID) [PMID 33961781].
TRIM52 interacts with WDR76 (BioGRID) [PMID 33961781]; YTHDC2 (BioGRID) [PMID 33961781]; YY1AP1 (BioGRID) [PMID 33961781]; ZBTB5 (BioGRID) [PMID 33961781]; ZNF195 (BioGRID) [PMID 33961781]; ZNF318 (BioGRID) [PMID 33961781]; ZNF324 (BioGRID) [PMID 33961781]; ZNF445 (BioGRID) [PMID 33961781]; ZNF644 (BioGRID) [PMID 33961781]; ZNHIT6 (BioGRID) [PMID 33961781].